HCT-15
Homo sapiens, Harmonizome dataset Klijn et al., Nat. Biotechnol., 2015 Cell Line Gene Expression Profiles

Set type: cell line
Association: gene-cell line associations by differential expression of gene across cell lines
Measurement: gene expression by RNA-seq

High expression (573):
HSPA5, OSBP, FAT1, FUT1, ZNF57, KYAT3, ULBP1, CHAC1, TBC1D4, MT-ND5, PCK2, HOXB9, CFAP97, MORC4, SP1, ZNF165, USP6NL, HERPUD1, IFNGR1, MAT2A, LYRM9, SLC16A13, NFXL1, FUT2, PTBP3,
RWDD2B, TTC41P, EIF2AK1, CATSPER2P1, PATL1, ATF4, C2orf42, PDCL3P4, GATD3, SEPSECS, ZNF451, VHL, MANF, GLS2, ZNRF3, USP25, MED13L, PTER, CXADR, WDR13, SRRM1, ICAM1, DOCK1, SGPP2, DDX39B,
MT-ND6, ATP6V1G2-DDX39B, ACBD5, TTC19, ERO1B, DENND4C, GSDMA, DDIT4, APBB2, KDELR1, STOX1, FAM171B, GRPEL2, IBTK, CRAT, AK3, GOLM2, DBP, PYCR1, CRELD1, NOB1, GTF2IRD1, PALD1, CLIP2, ERRFI1,
JMY, BLTP3A, CCDC186, COQ5, ALG1L1P, GPR108, HSP90B1, BCAT2, BBC3, SUPT4H1, ATP2C2, NR1D2, TOM1L1, TTC39B, GCC2, THRAP3, CTBP2, CRELD2, DOCK6, GDPD3, PLIN5, LTB, RWDD2A, GTF2H3, AHCYL1,
PDIA4, BTBD8, PHF3, TJP3, PSAT1, SARS1, TRIB3, CHRNB1, SHMT1, SH3BP4, ETS2, SNORA68, TMEM41B, MT-TE, CCDC174, LZTFL1, LCOR, KLHL27, TRA2B, LARP1B, NQO1, TUBE1, PIP5KL1, ADNP2, STAP2,
DCTN4, DNASE2, HOOK1, PERP, TULP3, LCA5, GFPT1, CLDN7, PISD, CHD8, PDIA3, CARM1, RBM43, DNAJB9, PKP2, FAM47E, FBXO16, TENT4B, MTHFD2, GART, PIH1D1, SERPINB1, CBY1, AKR1A1, HSBP1L1,
LRPPRC, MYO5B, SMPDL3B, MKRN2OS, CA11, ZCCHC8, ASIC1, ACBD4, PKNOX1, CAB39L, R3HDM2, NOTUM, IL32, UFSP2, PIGL, KDM7A, LGALS8-AS1, FURIN, YARS1, MTRES1, SETD5, DNAJC3, UBE2E2, NIPSNAP1, ZFP90,
TNFRSF10B, CCDC71, MLXIPL, PRKCZ, NUP210, PPIP5K1, TGIF1, DCAKD, SEPTIN10, PPP1CB, LRRC75A, AFAP1-AS1, TXNRD3, RNF41, WAC, BMP4, GOLGA5, POR, HMGCL, RFC1, CFAP263, RPAP2, TRAF5, EIF3A, RAD50,
CACNB4, MLLT10, SETDB2, FECH, LGALS8, ZNF511, GSTM3, NIT1, METTL27, MIF4GD, TTC17, GOT1, TSPOAP1-AS1, PPP1R15A, NHLRC2, ADM2, ERMARD, DOC2A, RHOA, SESN2, UFL1, MRPS27, PIK3C2A, SERAC1, TNNC1,
TTLL13, REST, NSRP1, PHYKPL, IFT38, SDF2L1, CA9, ASNS, C11orf65, CCNP, PDS5A, ETV7, SLC7A7, PELI1, MAP3K8, VPS35L, POLL, INTS14, NR2C1, MTMR4, MSH3, PAQR5, SBF2, ATF3, SULT2B1,
PPIG, EPRS1, GABARAPL1, BKGD, PROSER2, FAM86JP, CANX, GANAB, PGGHG, PEX11G, CTC1, ZMYND15, TRA2A, STX17, TRIM66, SLC41A3, IARS1, PCCB, RHOBTB3, CDC42BPB, B9D1, IMPACT, AXIN2, TRAP1, LMAN1,
SNX5, FAM131B, LMBR1, DCP1A, NMNAT1, USP8, CEP76, PRDX2, GRSF1, DSG2, ACAA2, CYB5D2, CGREF1, PSPH, PPP2R2A, FICD, HYOU1, FAM169A, ZSWIM4, ZNF48, NUP54, ALDH6A1, NKD1, ALDH1B1, PBX4,
KIF5B, FAM149B1, LOC283335, HSPA13, SLC39A14, SETD2, ZSCAN12P1, PRAG1, PPP1R26, TBC1D15, CNOT6, CPT2, DHDH, FIG4, SLC12A2, CNNM2, SH3D19, QNG1, CBX4, DUSP16, MRPS2, C9orf152, SLC35E2B, GPSM2, THNSL1,
HSD17B6, HSD17B4, INVS, PPP4R2, FGFRL1, EIF4G3, MIR4263, ALDH9A1, CARS1, MIR616, PRDM4, CCDC163, UBXN4, COG6, SLC3A2, TIPE1, NFAT5, PRR5-ARHGAP8, MPIG6B, FUT2BP, ROCK1, KREMEN1, NDUFA10, NUAK2, AP1AR,
ZNF558, ANKRA2, ATP6AP1L, TKFC, DHRS1, CBX7, DDIT3, TMEM260, SDHAF4, SERINC5, CD14, TMED7, ZC3H12A, SLC2A3, SETX, RNF43, THUMPD1, WDR59, MTMR3, NFKBIA, SNX14, TTLL1, TMEM42, GTPBP2, SPATA7,
HLCS, SLC43A1, OLA1, RASIP1, METAP1, PRSS54, RPUSD4, HSH2D, ALDH5A1, CDPF1, HYAL2, SRP72, SFI1, NBR1, MYO6, TSTD1, LINC03040, LRRC1, SCRN2, ABHD11, PTPN4, LOC100506860, PRRC1, ADAP2, SUPV3L1,
P2RX4, SDAD1, MTIF2, BCKDHA, STARD4, PRSS8, TMEM67, SRBD1, ZDHHC2, MORN1, SNORA51, H6PD, PTGR2, THAP9, ZC3H6, SLC16A1, CD9, ATP2A2, KCNQ1, CYFIP1, EIF4A2, PSIP1, NFKBIL1, SCARNA13, KDM4C,
SLC1A5, ALOXE3, SH3GLB2, ARHGAP44, YTHDF2, GLB1, NAA35, PDZD8, TACC2, NOA1, FRMD4B, PTCD2, RNF125, SENP8, RUNDC3B, WDR31, USP3, LOC100508782, SMARCA4, USP30, IMMT, TMEM51, TUBA8, RGS11, RPLP0,
LOC100129534, PTK7, KIF9-AS1, FBXO36, ITPR2, SLC30A9, MCCC2, SPINT1, STX3, TMEM141, TMEM128, ZNF770, FNBP1L, CDNF, CBR4, MRPL16, GNAL, TNKS, ANXA9, GOLPH3L, SOX9, RPL18, TMEM120A, TMEM54, SLC25A36,
GAA, HIP1, HINT3, FBXO25, KNDC1, CMTM4, FRAS1, APPL1, TRPM7, P4HTM, HOXB3, ARMC7, ATP5F1D, ALDH18A1, NARS1, ARMH1, TOR1AIP2, ATL2, ABI2, HMGN4, PTCD3, VPS13C, HDLBP, DNAJC28, RCHY1,
ATP5F1A, HOXB7, SMIM3, PAICS, ECI1, SH3BP2, INO80, DCLRE1A, DALRD3, MIR106B, SMAD1, NFIA, CRYL1, VWA8, PRPF40A, NF1, RNF214, SYVN1, ELAC1, FANCD2, GRHPR, LRRC42, MFSD8, EAPP, NBAS,
ZNF518A, ZNF702P, TSN, DNAJC27-AS1, RBL2, IER2, AJUBA, NCKAP1, CHURC1, SPPL2A, TMEM50B, ARHGEF12, FN3K, CLCN3, ID2, SBNO1, C22orf46P, BSG, TM7SF2, YTHDC1, CDHR5, ABCC4, CCNO, CALCOCO2, PPARA,
OXSM, CDR2, ACADSB, FRA10AC1, GARNL3, PUM1, RBM27, HSP90B3P, FBXW4, WDR82, CENPH, AUH, TMF1, GALNT12, SMC5, ADD3, LOC284023, NMRAL1, LIN7C, GPR35, CAPNS1, SHROOM3, CDC40

Low expression (779):
GTF2A2, MRI1, TNKS2, DNAJA1, GTF2I, KIAA1614, EIF1AD, TSSK2, PLEKHA8P1, MSH6, H2BC20P, SNORD12B, KANSL1-AS1, ZNF155, SMA4, SPATA2, INE2, DLEU1, ZNF772, NPC1L1, AAR2, NDUFB2-AS1, TIPARP-AS1, CAVIN4, SSNA1,
UBL4A, ABCA17P, TREX2, CRTC2, OAZ2, PRADC1, BRMS1, SEC31A, BMP8A, CATSPERQ, FRMD8, SLC38A12, ENY2, CHFR, INAFM2, MIR1304, ZNF550, SNORA25, HEATR5B, C15orf40, SARS2, TBC1D13, PCF11, RYR3, NT5C1B,
ACSBG1, SERPINE3, YKT6, TIMM22, NRG4, ADORA2A-AS1, FMR1, PEA15, LOC100507053, JMJD6, LINC01176, SYCP2, MSN, ERVK3-1, CAND2, SLC24A5, ABCB6, RAPSN, IKBKG, LOC220729, SNORA17A, PSMC1, RAB5IF, FMR1-AS1, SNX32,
ZNF512B, GPR75, SLC25A44, CNIH2, KCTD2, TRAPPC2B, PHLDB3, NDUFC2, UCKL1-AS1, PRMT2, COX17, PMS2P5, TCEA2, LOC100128105, KCNJ14, LNP1, MEPCE, TMEM86B, ZNF614, MCC, NCOA5, COA6, FKBP1B, ZNF45, ZNF512,
DCAF13P3, MIR4453, GUSBP1, TGIF2-RAB5IF, LAGE3, ZBTB34, LINC00667, LANCL2, CYP3A7, VMA12, EXOC8, RTL8B, BRMS1L, BICD2, SAP130, ZNF302, SNORA17B, ZNF595, TMEM167A, NDUFS6, PRH1-PRR4, EP300, LOC100506136, MIR1825, FNBP1,
REXO4, CHST11, ADAMTS6, LINC01134, ZNF350, SLC23A3, RGS14, CRCP, WDFY2, ST6GAL1, TFPT, LRRC17, PSENEN, RNF216P1, HARS2, ZNF506, LOC642361, NNAT, THAP11, CFAP221, ATE1OSP, RPTOR, LOC100130331, PCDHGA2, PCDHGB4,
EIF1B, TTN, PDZD2, POLR2J, TMEM138, CCNQ, HIC2, PCDHGA1, PCDHGA7, FREY1, PCDHGB6, PCDHGB3, PDCL3, RBM12B, NDUFB2, RCC1L, PCDHGA8, FTSJ1, LOC100129361, PGAM2, PMEPA1, LOC100505942, MOSMO, NPPA, PCDHGA4,
COL4A3, PCDHGA9, OCLM, TP53TG5, PCDHGC5, LTO1, SNORA5B, PCDHGC4, PCDHGB5, AMOTL1, PCDHGB1, COA3, H2BC6, RRN3, PCDHGA3, PCDHGA6, PCDHGC3, PCDHGA5, SNX31, PCDHGB2, MFSD1, SAMD14, SELPLG, SNX12, SLC10A3,
TMEM131, EOLA2, MTA2, GTF3C1, DOHH, PPP1R12B, DCAF4L1, ANKRD65, ZNF75A, SAMM50, CCDC106, ZBED8, SNORD103B, ABCA1, SLC13A3, LOC100131262, PCDHGA12, RABIF, MIR4754, SGCE, CASKIN1, FAM87B, CA5BP1, MED26, GOLGA8B,
PSMD6-AS2, SCOC-AS1, SAP30L, TNFSF4, LAMTOR1, TOMM6, TTLL4, GSDME, FERMT2, FGD1, DNLZ, RELT, PPIA, SPINDOC, ZNF268, ADSS2, CNBD2, EEF1G, SNORA5A, SYN1, SLC71A3P, SIRPB2, WDR46, LOC100506639, PALB2,
KRT10, LOC100507033, R3HCC1L, MGAT5B, KHDC4, PMF1-BGLAP, CORO6, RASSF1, LEMD2, LY6G5B, FAM89B, NCBP2AS2, PRPF3, TRMT61A, NDUFAF8, SNORD14D, STRADB, SLC26A5, ENG, OBSL1, DIPK1B, SLA2, BLCAP, ZNF706, LOC100652925,
SLC61A1, LRRN4CL, SH2D5, AS3MT, ZBTB43, PEG10, CMC2, MALSU1, SNORD52, TAS2R14, FLNC, MAP2K7, DNAAF9, ATP6V1B1, TYW2, TIMM8A, EGLN2, TAF1L, ZNF696, ZNF212, PPP6R1, SCARF1, PCDHGA11, LRRC74BNL, RAB4B-EGLN2,
MRPL53, CD160, RGS20, HPDL, MRPL33, LOC100505620, ZNRD2-DT, ZSCAN5B, ARPC5L, SLFNL1, PROX2, FASTKD2, RASA1, TUBB1, LRRIQ3, STON1, PIGG, ADRM1, LOC100128361, TRIM17, ZNF432, TXNL4B, HSPA8, TACR2, FAM219A,
KIRREL3, FAABTP, SF3B4, DGCR8, C1orf122, TMEM183A, LY75-CD302, DND1, NDUFC2-KCTD14, SELENOO, MAPK8IP1, MAP7D1, SKIL, DPP9, CHORDC1, TAOK2, HCLS1, NDOR1, SART1, PKD2L2, TTLL11, RBMS1, CD302, DNAH17, RARB,
PHOX2A, JCAD, LOC654841, TUBB4A, CDIP1, DDX11-AS1, H3-5, POLR2J4, TMED1, SESTD1, CNPY4, SLC23A1, SNORD23, COMMD5, TNKS2-DT, TUBG1, SLC4A1, CCND3, LOC100506302, ZNF85, GMNN, FTSJ3, SYNJ1, ADAMTS4, GJC1,
RAPGEF1, LOC100288123, PLAGL2, ATAD2B, PHACTR1, ENKD1, DHX34, DIRAS1, H2BC8, TMEM44-AS1, SMIM12, SUSD6, PCDHGB7, NBPF11, SH3PXD2A, TMED10P1, SNORA24, ITGAE, CKMT2-AS1, BGLAP, MCTS1, SLC30A6, MIR3176, TNK2, AP1S2,
IRGQ, ZNF284, BOLA2, ARPC5, H2AJ, ZNF221, LOC256880, ANKRD6, MTCH1, STARD7-AS1, CFL1, FAM3A, OPA3, LOC653739, GOLGA8A, SWI5, PMF1, KCNN3, CCDC157, SKIC3, SPON1, FABP3, ZNF525, CKMT2, LOC90784,
GPM6B, DUSP7, ZDHHC13, LOC646999, PRH1, EFCAB5, UBQLN4, RGS19, LINC01126, ATAD3C, HSPA12B, TARBP2, DISP2, MRPL36, LOC407835, NUDT1, C1D, JRK, CCDC28B, SRPK3, TIGD7, DPH3, TNK2-AS1, MAPK7, SLC38A6,
PHKG2, SPAG5-AS1, MRPS21, LOC100652897, STC2, ANKRD52, RAB12, TMEM164, NBPF12, AP2M1, COPS9, ZNF81, LOXL2, DNAJB2, GLYR1, SERHL2, SPATA25, ZNF79, HCN2, MAD1L1, RSU1, AP5Z1, ZDHHC14, L3HYPDH, B4GALNT4,
DOLK, DIPK2A, TP53INP1, LMAN2L, HSPH1, ZNF461, SRGAP2B, TEX261, LOC440600, ZNF880, LTB4R2, POLDIP2, UBE2L3, HPS1, NSUN5, UCP3, HOMER2, DGKZ, LSM8, LINC01128, MTLN, ASH1L-AS1, POLG, HHAT, EPHA4,
CDAN1, MRTFA, ZSCAN5A, B3GLCT, IL10RB-DT, TRAFD1, MUL1, CTSF, SNORA1, PMVK, BNIP3, THUMPD3-AS1, POLR3B, MIR1281, IL4I1, EIF2B1, SLC22A1, DHX37, ACOT8, LOC390806, TMEM70, LOC729603, ZNF2, YAE1, DYNLL1,
TLR9, TSC22D2, LOC100129215, H3-3B, TIPARP, BOLA3, TMEM140, RMC1, LPCAT3, TTYH1, GGN, ZNF124, POLR2B, LTBP2, CCM2, GNB4, VPS25, B3GNT7, TMEM11, RASL11B, STXBP5L, MIR1204, STON1-GTF2A1L, IL20RB, LAMA2,
RBM12B-AS1, SPDYE3, MRPS11, ACRV1, TUBGCP5, SNORD5, DPP9-AS1, FABP6, RBM42, ATF5, ELMO2, ZMAT2, MAPKAP1, CYBC1, DNAJA4, B9D2, LRWD1, HIVEP3, ADORA2A, ALG8, EOLA1, DDX39A, ZNF137P, DHX38, UNC79,
ITGB7, ATP5F1E, DLGAP5, AKR1B1, GPR156, SMARCA1, MIR4737, H4C16, SNORD60, PIN4, KPNA2, NRDC, ZNF222, SFXN5, LOC100505564, SERHL, BAK1, TP53RK, ATXN7L3, TPM3P9, COX16, ZHX1, TSR2, ZGPAT, ABHD16B,
GEMIN6, LRIG1, MIR1306, ZNF322, ANKRD13D, SLC5A6, PGS1, MIR4751, IPO13, SAMD11, SLC52A2, RUNDC1, URB2, VPS53, ZNF417, SLC25A45, ARHGEF10, FBLN1, MIR4723, NIN, TBXAS1, TZMP1, SLC25A34, CHKA, ASIP,
POLE4, H2AC6, ZEB1, SNORD12, MIR636, LTB4R, ZNF841, DLEU2, CHRNB2, PHEX, ZNF567, UQCC5, PPP1R18, ZNF300, LOC90834, TMEM208, ST3GAL4, OPN3, RNF20, ZFP36L2, FUNDC2, VEGFB, MIR4690, LOC100506459, ZDHHC6,
CACTIN-AS1, SCAND1, POP4, ZNF605, NBPF15, ASAP1, TNRC6A, COMMD4, LOC100287049, LOC100294145, ARL10, CGAS, SOCS3, RXYLT1, PPM1F, CYB5R4, AQP11, RALY, LYPLA2, KCTD10, GNRH1, RASSF2, IGFBP7, PPP1R14B, BANF1,
POTEI, PLPPR3, SIK1, FAM120C, MGAT3, SKAP2, SLC9A3-OT1, SYNE1, ZNF669, MIS18BP1, HAUS7, CYCS, MYLK, CLCN7, NBPF8, ST3GAL1, NCKAP1L, CCDC39, ALG10B, SDCBP2-AS1, CINP, CDHR2, DHRS4-AS1, GPAA1, TUSC2,
DHRS4, LINC01004, HDAC9, TOP1P1, CMTM3, ZNF483, WDR4, RFTN1, CSPG4, SNORA56, ECHDC2, ZNF684, CENPL, NOC4L, B2M, ASB1, DOK3, RAP2B, NEDD8, EVL, MORC2-AS1, PHF5A, H4C8, NOM1, GPSM3,
RSPH9, BBS10, PRR4, NHLH1, FLYWCH2, NEDD8-MDP1, ATP13A3, ZFTA, NKIRAS2, LDHAL6A, OAZ3, ANK1, SYDE1, TRAF7, ZNF707, ZNF264, SPEN-AS1, H2BC21, MAPRE1, SNORA40, SPOCK2, SCUBE3, ZNF112, PDXP, RTF2,
LRRC46, QTMAN, NDUFB11, KIF14, TBCK, BAHD1, ZC3H3, MIR555, IMMP1L, KCNK7, FBN1, SF3B1, SLC35H1, SUMO3, PLTP, OST4, FKBP1A-SDCBP2, ZNF574, FN3KRP, IL18BP, MAFK, ZNF283, LOC100505932, NSFL1C, SREK1IP1,
PDE6B, ELOF1, MPV17L2, TSSK4
